# OCTOPAMINE

Organism: Homo sapiens
Source: Probes & Drugs

Targets (8):
- KDM4E (lysine demethylase 4E): biochemical pActivity 4.4
- F10 (coagulation factor X): inhibitor
- APEX1 (apurinic/apyrimidinic endodeoxyribonuclease 1): biochemical pActivity 4.4
- FBXO3 (F-box protein 3): biochemical pActivity 4.75
- REP: biochemical pActivity 6.34
- HTR3A (5-hydroxytryptamine receptor 3A): cellular pActivity 7.62
- ALOX15 (arachidonate 15-lipoxygenase): biochemical pActivity 4.4
- TAAR1 (trace amine associated receptor 1): agonist; biochemical pActivity 5.3; cellular pActivity 5.89
